GO term: RNA methyltransferase activity
Species: Bos taurus
Database: Gene Ontology annotations
Description: Catalysis of the transfer of a methyl group from a donor to a nucleoside residue in an RNA molecule.
Identifier: GO:0008173
Parent terms: is a methyltransferase activity; is a catalytic activity, acting on RNA
Child terms with annotated genes: methyltransferase cap1 activity (2); mRNA methyltransferase activity (10); tRNA methyltransferase activity (28); rRNA methyltransferase activity (19); RNA 2'-O-methyltransferase activity (5); RNA cap trimethylguanosine synthase activity (1); snRNA methyltransferase activity (2); methyltransferase cap2 activity (1); RNA 5'-gamma-phosphate methyltransferase activity (1)
Aspect: molecular function
Evidence codes: IBA biological aspect of ancestor; IEA electronic annotation; ISS sequence or structural similarity

Genes annotated directly (2):
- BCDIN3D (BCDIN3 domain containing RNA methyltransferase): enables, IEA; ISS; IBA
- MEPCE (methylphosphate capping enzyme): enables, IBA; IEA

Genes annotated directly: enables, IEA (18):
CMTR1, CMTR2, HENMT1, METTL2A, METTL3, METTL8, MRM1, MRM3, NOP2, NSUN2, NSUN3, NSUN4, NSUN5, NSUN6, SPOUT1, TARBP1, THUMPD3, TRMT2A

Further genes annotated to more specific terms (40):
TYW2 DIMT1 TRDMT1 TRMT10C TRMT9B ZCCHC4 TRMT1L TFB1M RNMT TRMT1 TRMT44 ALKBH8 TYW3 METTL15 METTL14 HPD RRP8 TRMT61B TRMT5 PCIF1 FDXACB1 TRMT11 FTSJ1 THUMPD2 MRM2
BUD23 TRMT10A EMG1 METTL16 METTL25B TRMT10B FBL METTL6 FTSJ3 TFB2M TRMT61A TGS1 TRMT13 METTL1 METTL5
